Organism: Macaca mulatta
Source: Gene Ontology annotations
Aspect: biological process
Evidence codes: IEA electronic annotation; ISS sequence or structural similarity

Genes annotated directly (1):
- OXTR (oxytocin receptor): involved in, IEA; ISS

Genes annotated directly: involved in, IEA (24):
NRXN2, NRXN1, ATXN1L, KCNQ1, NPAS4, CNTNAP2, NRXN3, NLGN4X, ATXN1, CX3CR1, NLGN3, PTCHD1, GRP, EIF4EBP2, MAPK8IP2, GRPR, SHANK2, SHANK3, SHANK1, DLG4, GRID1, EN1, CIC, TREM2

GO term: social behavior
Behavior directed towards society, or taking place between members of the same species. Occurs predominantly, or only, in individuals that are part of a group.
Identifier: GO:0035176
Synonyms: social behaviour
Parent terms: is a behavior; is a biological process involved in intraspecies interaction between organisms
